Organism: Homo sapiens
Source: KEA3, GTEx.coexp library
Content: genes co-expressed with the kinase across GTEx samples

Co-expressed genes (300):
TMPRSS11F, TACSTD2, CCDC138, JUP, SACK1C, RLIG1, GSDMC, GJB6, JARID2, SMARCA4, RRP1, LYPLA1, LY6D, KRT5, SOWAHC, EVPLL, TMEM184A, EZH2, BRI3BP, DR1, FAM135A, ARL8B, INTS7, CCDC120, NAA20,
LAD1, TP63, NIPAL1, TOP6BL, CDCA4, CRYBG2, TRIM29, UCHL5, CDK7, VTA1, ALDH3B2, RELCH, HMGCS1, RNF6, GPD2, PDIK1L, CDK1, PHLDB3, C19orf33, ESRP1, CLPX, LTB4R2, L2HGDH, NMU, PERP,
SELENOI, ARF6, IQANK1, ZDHHC5, DLK2, GM2A, MAD2L1, RHNO1, USP6NL, GJB2, WAPL, ZBTB35, LINC02178, SDC1, LRBA, BNIPL, PLEKHN1, SNRPD1, NECTIN4, RHBDL2, CCNE1, IL20RB, UTP18, UBE2K, BRIP1,
DSC3, ZNF726, TMEM40, IPPK, HES2, ABTB3, SLC27A4, LINC00511, CKAP2, BARD1, DSG1-AS1, GEN1, STRN, TRIM16, TTC22, ADK, USP7, KLK11, AFTPH, SNHG31, FHIP1A, MAL2, OVOL1, BCL2L10, PAICS,
FRRS1, CLCA2, NRAS, LEO1, N4BP3, PLK4, LIN54, CRKL, METTL8, RAET1E, GRHL1, ZC3H15, PLA2G3, SULT2B1, SACK1H, CAPNS2, ABI1, ZBED4, STIL, TAF4B, CRYBG1, ZNF770, SQLE, RAD23B, MCM4,
PMAIP1, SOX15, CARNMT1, CERS3, MACC1, EPHA1, TP53AIP1, MTMR1, NDC1, NCCRP1, MAB21L4, CWH43, RFX7, BMAL2, CARD14, DSG3, RCOR1, SDR42E1, THOC3, POLQ, TET3, GPR87, HMGCR, HSPA14, CHAF1A,
TPRXL, KICS2, DENND2C, GTF3C4, RAB25, TLCD3A, TEC, MAB21L3, S100A14, ZNF430, ZBTB33, NDFIP2, FARP2, CAMSAP1, PKP3, RMI2, INCENP, KIF11, IGSF3, AQP3, ELL3, CCNF, CDCA7, OLA1, GALNT1,
RAB38, FGFBP1, SEH1L, ZNF57, STAP2, SERPINB5, TP73, SFN, CSNK2A1, KLF5, MALT1, SCEL, GINS1, GRHL3, RCC2, NOC2L, FBXO28, PPL, LINC00958, ZNF440, TMEM254, SPAG1, PTBP3, RNF225, PGLYRP3,
IVL, PTK6, RRM1, IRF6, REEP4, ZNF675, ZW10, PRC1, NAA15, ZNF138, BICD2, KDM2B, GSK3B, SMCO2, PA2G4, WDHD1, TUBA1C, FBXO34, MREG, FBXO45, DENR, PALB2, ARHGAP32, GLTP, RAPGEFL1,
LCORL, GJB5, PPP2R2A, DKC1, SACK1G, FAABTP, SLC7A1, RIOK3, ESPL1, GID8, AP1AR, TCF20, SLC35F2, UCHL3, CDCP1, IL36R, YRDC, PGLYRP4, RAB27B, SERBP1, CSTF2, ZUP1, ARPC5L, HMGA1, ZDHHC13,
KLK10, WDR43, SACK1B, SDCBP2, NECTIN1, TTLL12, CDS1, RACGAP1, CENPP, TPRG1, OIP5, LINC02595, TFDP1, RAB11A, SPATS2, RHOV, ATAD5, DUSP11, GPR157, C6orf132, CCDC137, TECR, NPEPPS, ZNF750, HELLS,
SERPINB2, GSKIP, AMMECR1, RAB10, SPRR1B, INAVA, FIGNL1, S100A16, ZBTB43, ZBTB5, EPHX3, KLK8, FABP5, KCTD5, CBLC, IKZF2, LYPD3, PIGN, TMEM68, SRD5A1, EIF5A, EVPL, TMEM79, SGPP2, EIF6

Kinase: MAPK6 (mitogen-activated protein kinase 6)
